Transcription factor: NFIB (nuclear factor I B)
Species: Homo sapiens
Database: TransmiR v3, ChIP-seq

Level 1: binding at a predicted promoter (171):
hsa-let-7a-3, hsa-let-7b, hsa-let-7c, hsa-mir-10401, hsa-mir-1200, hsa-mir-1205, hsa-mir-1206, hsa-mir-1207, hsa-mir-12125, hsa-mir-12136, hsa-mir-1234, hsa-mir-1256, hsa-mir-125b-2, hsa-mir-1273c, hsa-mir-1301, hsa-mir-1302-5, hsa-mir-134, hsa-mir-151a, hsa-mir-1537, hsa-mir-15b, hsa-mir-16-2, hsa-mir-181c, hsa-mir-181d, hsa-mir-1972-1, hsa-mir-1972-2,
hsa-mir-211, hsa-mir-2355, hsa-mir-23a, hsa-mir-24-2, hsa-mir-27a, hsa-mir-28, hsa-mir-3128, hsa-mir-3137, hsa-mir-3180-1, hsa-mir-3180-2, hsa-mir-3180-3, hsa-mir-3183, hsa-mir-3191, hsa-mir-3198-2, hsa-mir-3200, hsa-mir-320c-2, hsa-mir-323b, hsa-mir-330, hsa-mir-3605, hsa-mir-3615, hsa-mir-3619, hsa-mir-3648-1, hsa-mir-3666, hsa-mir-3677, hsa-mir-3681,
hsa-mir-3686, hsa-mir-370, hsa-mir-382, hsa-mir-3913-1, hsa-mir-3925, hsa-mir-3934, hsa-mir-4256, hsa-mir-4260, hsa-mir-4276, hsa-mir-4281, hsa-mir-4282, hsa-mir-4289, hsa-mir-4292, hsa-mir-4309, hsa-mir-4311, hsa-mir-4317, hsa-mir-4425, hsa-mir-4429, hsa-mir-4438, hsa-mir-4451, hsa-mir-4480, hsa-mir-4494, hsa-mir-4506, hsa-mir-4521, hsa-mir-455,
hsa-mir-4704, hsa-mir-4711, hsa-mir-4739, hsa-mir-4745, hsa-mir-4750, hsa-mir-4751, hsa-mir-4757, hsa-mir-4758, hsa-mir-4763, hsa-mir-4769, hsa-mir-4785, hsa-mir-483, hsa-mir-485, hsa-mir-487a, hsa-mir-4999, hsa-mir-5003, hsa-mir-5004, hsa-mir-5010, hsa-mir-5093, hsa-mir-5186, hsa-mir-5194, hsa-mir-548at, hsa-mir-548b, hsa-mir-548d-2, hsa-mir-548e,
hsa-mir-548k, hsa-mir-548s, hsa-mir-551a, hsa-mir-5584, hsa-mir-5589, hsa-mir-561, hsa-mir-5690, hsa-mir-5696, hsa-mir-5703, hsa-mir-577, hsa-mir-6071, hsa-mir-6080, hsa-mir-611, hsa-mir-612, hsa-mir-6126, hsa-mir-6129, hsa-mir-615, hsa-mir-620, hsa-mir-626, hsa-mir-629, hsa-mir-636, hsa-mir-640, hsa-mir-642a, hsa-mir-6505, hsa-mir-6506,
hsa-mir-6511a-2, hsa-mir-6512, hsa-mir-661, hsa-mir-668, hsa-mir-6716, hsa-mir-6721, hsa-mir-6724-1, hsa-mir-6724-3, hsa-mir-675, hsa-mir-6757, hsa-mir-6762, hsa-mir-6770-2, hsa-mir-6782, hsa-mir-6788, hsa-mir-6794, hsa-mir-6800, hsa-mir-6801, hsa-mir-6831, hsa-mir-6842, hsa-mir-6843, hsa-mir-6847, hsa-mir-6849, hsa-mir-6859-2, hsa-mir-6860, hsa-mir-6863,
hsa-mir-6875, hsa-mir-6880, hsa-mir-6883, hsa-mir-6892, hsa-mir-7-3, hsa-mir-7151, hsa-mir-7159, hsa-mir-759, hsa-mir-7849, hsa-mir-7850, hsa-mir-7974, hsa-mir-8059, hsa-mir-8071-1, hsa-mir-8087, hsa-mir-874, hsa-mir-939, hsa-mir-940, hsa-mir-9718, hsa-mir-9898, hsa-mir-9986, hsa-mir-99a

Level 2: binding at a promoter supported by high-throughput data (63):
- hsa-let-7e
- hsa-mir-1204
- hsa-mir-1248
- hsa-mir-125a
- hsa-mir-1278
- hsa-mir-1287
- hsa-mir-1908
- hsa-mir-1915
- hsa-mir-199a-2
- hsa-mir-21
- hsa-mir-214
- hsa-mir-22
- hsa-mir-301a
- hsa-mir-30b
- hsa-mir-30d
- hsa-mir-3115
- hsa-mir-3162
- hsa-mir-3163
- hsa-mir-3173
- hsa-mir-378d-2
- hsa-mir-3909
- hsa-mir-3940
- hsa-mir-4448
- hsa-mir-4450
- hsa-mir-4485
- hsa-mir-4515
- hsa-mir-4517
- hsa-mir-454
- hsa-mir-4677
- hsa-mir-4748
- hsa-mir-4765
- hsa-mir-4775
- hsa-mir-484
- hsa-mir-5088
- hsa-mir-548ah
- hsa-mir-548d-1
- hsa-mir-554
- hsa-mir-5692b
- hsa-mir-5697
- hsa-mir-582
- hsa-mir-6125
- hsa-mir-624
- hsa-mir-635
- hsa-mir-638
- hsa-mir-6511a-1
- hsa-mir-664a
- hsa-mir-6737
- hsa-mir-6770-1
- hsa-mir-6770-3
- hsa-mir-6791
- hsa-mir-6793
- hsa-mir-6802
- hsa-mir-6803
- hsa-mir-6804
- hsa-mir-6810
- hsa-mir-6816
- hsa-mir-6833
- hsa-mir-6835
- hsa-mir-6838
- hsa-mir-6850
- hsa-mir-6869
- hsa-mir-6877
- hsa-mir-99b
